GO term: L-ascorbic acid transmembrane transporter activity
Species: Danio rerio
Database: Gene Ontology annotations
Description: Enables the transfer of L-ascorbate from one side of a membrane to the other. L-ascorbate, (2R)-2-[(1S)-1,2-dihydroxyethyl]-4-hydroxy-5-oxo-2,5-dihydrofuran-3-olate, is vitamin C and has co-factor and anti-oxidant activities in many species.
Identifier: GO:0015229
Synonyms: L-ascorbate transporter activity; vitamin C transporter activity
Parent terms: is a monosaccharide transmembrane transporter activity; is a carboxylic acid transmembrane transporter activity; is a vitamin transmembrane transporter activity
Aspect: molecular function
Evidence codes: IBA biological aspect of ancestor

Genes annotated directly (2):
- slc23a2 (solute carrier family 23 member 2): enables, IBA
- slc23a1 (solute carrier family 23 member 1): enables, IBA
